DrugBank Drug Targets
Organism: Homo sapiens
Source: Harmonizome
Sets of proteins targeted by drugs by manual literature curation

FLT3, KIT, MET, PDGFRA, RAD51, RET (MP470)
CYP2A6, CYP2C19, CYP2E1, MAOA, MAOB (Tranylcypromine; An alkylamine that has formula C9H11N. (Chemical Entities of Biological Interest Ontology, CHEBI_9652))
IGHG2 (1-[N-4'-NITROBENZYL-N-4'-CARBOXYBUTYLAMINO]METHYLPHOSPHONIC ACID)
CYP24A1, VDR (CTA018)
CCNA2 (2-ANILINO-6-CYCLOHEXYLMETHOXYPURINE)
BST1, NMNAT1, NMNAT3 (Nicotinamide Mononucleotide)
ADSS1 (Adenylosuccinic Acid)
CPB1 (2-(3-GUANIDINOPHENYL)-3-MERCAPTOPROPANOIC ACID)
CHIT1 (Argadin)
MAN2A1 ((1R,2R,3R,4S,5R)-4-(BENZYLAMINO)-5-(METHYLTHIO)CYCLOPENTANE-1,2,3-TRIOL)
DHODH (3,6,9,12,15-PENTAOXATRICOSAN-1-OL)
PGR (Proellex)
HRH4 (REV131)
ADRB1, ADRB2, SLC22A1 (Acebutolol; An ether that is the 2-acetyl-4-(butanoylamino)phenyl ether of the primary hydroxy group of 3-(propan-2-ylamino)propane-1,2-diol. (Chemical Entities of Biological Interest Ontology, CHEBI_2379))
NR3C1, SERPINA6 (Flumethasone Pivalate; A pivalate ester that has formula C27H36F2O6. (Chemical Entities of Biological Interest Ontology, CHEBI_31620))
CHRM1, CHRM2, CHRM3, CHRM4, CHRM5 (Solifenacin)
TLR4 (Eritoran; A lipid A derivative used for the treatment of severe sepsis. (Chemical Entities of Biological Interest Ontology, CHEBI_68609))
SLC15A1, SLC15A2, SLC22A5 (Cefixime)
ALOX5, PPARG, PTGS1, PTGS2 (Balsalazide; A monohydroxybenzoic acid consisting of 5-aminosalicylic acid (mesalazine) linked to 4-aminobenzoyl-beta-alanine via an azo bond. (Chemical Entities of Biological Interest Ontology, CHEBI_267413))
PLAU (N-(1-Adamantyl)-N'-(4-Guanidinobenzyl)Urea)
BCHE, CHRM2, CHRM3, CHRNA2 (Pipecuronium)
CHRM1, CHRM2, CHRM3, CHRM4, CHRM5 (Tolterodine; A tertiary amine that has formula C22H31NO. (Chemical Entities of Biological Interest Ontology, CHEBI_9622))
AR, CYP19A1, MAOA, MAOB (Nandrolone decanoate; A steroid ester that has formula C28H44O3. (Chemical Entities of Biological Interest Ontology, CHEBI_7467))
HMGCL (3-hydroxyglutaric acid)
AKR1C3 (Rutin; A rutinoside that is quercetin with the hydroxy group at position C-3 substituted with glucose and rhamnose sugar groups. (Chemical Entities of Biological Interest Ontology, CHEBI_28527))
MUC16 (Oregovomab)
AR (Boldenone; An 3-oxo-Delta(1),Delta(4)-steroid substituted by an oxo group at position 3 and a beta-hydroxy group at position 17. It is an anabolic androgenic steroid that has been developed for veterinary use. (Chemical Entities of Biological Interest Ontology, CHEBI_34584))
ALB, ATP1A1, GSTA2, SLC12A1, SLC22A6 (Ethacrynic acid)
SLC16A1, SLC16A3, SLC16A7 (D-Lactic Acid)
NR3C1, SERPINA6 (Flurandrenolide)
